# D630003M21Rik

Organism: Mus musculus
Source: miEAA, miRTarBase mature

microRNAs (11):
- mmu-miR-511-3p
- mmu-miR-466a-5p
- mmu-miR-1187
- mmu-miR-1198-5p
- mmu-miR-466k
- mmu-miR-466p-5p
- mmu-miR-466l-5p
- mmu-miR-466i-5p
- mmu-miR-466d-5p
- mmu-miR-129-5p
- mmu-miR-466e-5p
